Organism: Mus musculus
Source: miEAA, miRTarBase mature

microRNAs (2):
- mmu-let-7b-5p
- mmu-miR-15a-5p

microRNA set: Pcgf3
